GO term: response to 1-oleoyl-sn-glycerol 3-phosphate
Species: Rattus norvegicus
Database: Gene Ontology annotations
Description: Any process that results in a change in state or activity of a cell or an organism (in terms of movement, secretion, enzyme production, gene expression, etc.) as a result of a 1-oleoyl-sn-glycerol 3-phosphate stimulus.
Identifier: GO:1904565
Synonyms: response to 1-oleoyl lysophosphatidic acid; response to LPA; response to lysophosphatidic acid; response to oleoyl lysophosphatidic acid; response to oleoyl-L-alpha-lysophosphatidic acid
Parent terms: is a response to lipid; is a response to organophosphorus; is a response to oxygen-containing compound
Child terms with annotated genes: cellular response to 1-oleoyl-sn-glycerol 3-phosphate (1)
Aspect: biological process
Evidence codes: ISO sequence orthology

Genes annotated directly (1):
- Errfi1 (ERBB receptor feedback inhibitor 1): acts upstream of or within, ISO

Further genes annotated to more specific terms (1):
Lpar1
